microRNA set: IQSEC1
Species: Homo sapiens
Database: miEAA, miRTarBase mature

microRNAs (29):
hsa-miR-106b-5p, hsa-miR-17-5p, hsa-miR-1914-5p, hsa-miR-20a-5p, hsa-miR-20b-5p, hsa-miR-2276-5p, hsa-miR-2355-3p, hsa-miR-3616-3p, hsa-miR-3655, hsa-miR-378a-5p, hsa-miR-4436b-3p, hsa-miR-4469, hsa-miR-4632-5p, hsa-miR-4650-5p, hsa-miR-5193, hsa-miR-519d-3p, hsa-miR-589-3p, hsa-miR-642a-5p, hsa-miR-6721-5p, hsa-miR-6735-5p, hsa-miR-6749-3p, hsa-miR-676-3p, hsa-miR-6791-3p, hsa-miR-6829-3p, hsa-miR-6879-5p,
hsa-miR-6892-3p, hsa-miR-7843-5p, hsa-miR-92a-1-5p, hsa-miR-93-5p
